Organism: Homo sapiens
Source: Harmonizome dataset ClinVar Gene-Phenotype Associations 2025
Set type: phenotype
Association: gene-phenotype associations by crowd-sourced curation
Measurement: genetic association by literature curation

Genes (77):
- ARHGEF1 (Rho guanine nucleotide exchange factor 1)
- ATM (ATM serine/threonine kinase)
- ATP6AP1 (ATPase H+ transporting accessory protein 1)
- BACH2 (BACH transcriptional regulator 2)
- BCL10 (BCL10 immune signaling adaptor)
- BCL11B (BCL11 transcription factor B)
- CCDC8 (coiled-coil domain containing 8 subunit of 3M complex)
- CD19 (CD19 molecule)
- CD247 (CD247 molecule)
- CD3D (CD3 delta subunit of T-cell receptor complex)
- CD3E (CD3 epsilon subunit of T-cell receptor complex)
- CD4 (CD4 molecule)
- CD81 (CD81 molecule)
- CLSTN1 (calsyntenin 1)
- CR2 (complement C3d receptor 2)
- EFL1 (elongation factor like GTPase 1)
- FANCI (FA complementation group I)
- FASLG (Fas ligand)
- FBXL15 (F-box and leucine rich repeat protein 15)
- FCHO1 (FCH and mu domain containing endocytic adaptor 1)
- ICOS (inducible T cell costimulator)
- IFIH1 (interferon induced with helicase C domain 1)
- IFNAR1 (interferon alpha and beta receptor subunit 1)
- IFNAR2 (interferon alpha and beta receptor subunit 2)
- IFNG (interferon gamma)
- IFNGR1 (interferon gamma receptor 1)
- IFNGR2 (interferon gamma receptor 2)
- IKBKG (inhibitor of nuclear factor kappa B kinase regulatory subunit gamma)
- IKZF1 (IKAROS family zinc finger 1)
- IL12RB1 (interleukin 12 receptor subunit beta 1)
- IL17RA (interleukin 17 receptor A)
- IL2RB (interleukin 2 receptor subunit beta)
- IL6ST (interleukin 6 cytokine family signal transducer)
- IL7R (interleukin 7 receptor)
- IRAK4 (interleukin 1 receptor associated kinase 4)
- IRF2BP2 (interferon regulatory factor 2 binding protein 2)
- IRF7 (interferon regulatory factor 7)
- IRF8 (interferon regulatory factor 8)
- IRF9 (interferon regulatory factor 9)
- IVNS1ABP (influenza virus NS1A binding protein)
- LRIG1 (leucine rich repeats and immunoglobulin like domains 1)
- MCM10 (minichromosome maintenance 10 replication initiation factor)
- MPEG1 (macrophage expressed 1)
- MRTFA (myocardin related transcription factor A)
- MS4A1 (membrane spanning 4-domains A1)
- NCKAP1L (NCK associated protein 1 like)
- NFAT5 (nuclear factor of activated T cells 5)
- NFE2L2 (NFE2 like bZIP transcription factor 2)
- NFKB1 (nuclear factor kappa B subunit 1)
- NFKB2 (nuclear factor kappa B subunit 2)
- OTULIN (OTU deubiquitinase with linear linkage specificity)
- PGM3 (phosphoglucomutase 3)
- PIK3CG (phosphatidylinositol-4,5-bisphosphate 3-kinase catalytic subunit gamma)
- PIK3R1 (phosphoinositide-3-kinase regulatory subunit 1)
- POLD1 (DNA polymerase delta 1, catalytic subunit)
- PTPRC (protein tyrosine phosphatase receptor type C)
- RAG1 (recombination activating 1)
- RASGRP1 (RAS guanyl releasing protein 1)
- REL (REL proto-oncogene, NF-kB subunit)
- RELB (RELB proto-oncogene, NF-kB subunit)
- RIPK1 (receptor interacting serine/threonine kinase 1)
- RNF31 (ring finger protein 31)
- RTEL1 (regulator of telomere elongation helicase 1)
- SEC61A1 (SEC61 translocon subunit alpha 1)
- SH3KBP1 (SH3 domain containing kinase binding protein 1)
- SKIC2 (SKI2 subunit of superkiller complex)
- STAT1 (signal transducer and activator of transcription 1)
- STIM1 (stromal interaction molecule 1)
- TBX21 (T-box transcription factor 21)
- TET2 (tet methylcytosine dioxygenase 2)
- TLR3 (toll like receptor 3)
- TLR7 (toll like receptor 7)
- TNFRSF13B (TNF receptor superfamily member 13B)
- TNFRSF13C (TNF receptor superfamily member 13C)
- TNFRSF9 (TNF receptor superfamily member 9)
- TPP2 (tripeptidyl peptidase 2)
- TYK2 (tyrosine kinase 2)

Gene set: Immunodeficiency
Link: https://www.ncbi.nlm.nih.gov/medgen/C5197805
